# increased leucine level

Organism: Mus musculus
Source: Mouse Genome Informatics, Mammalian Phenotype annotations of single-gene genotypes

increase in the amount of leucine, 2-amino-4-methylpentanoic acid, an essential branched-chain alpha-amino acid that is used in the biosynthesis of proteins

Genes whose perturbation gives this phenotype (1):
- Aldh7a1 (aldehyde dehydrogenase family 7, member A1): Aldh7a1<tm1d(EUCOMM)Hmgu>/Aldh7a1<tm1d(EUCOMM)Hmgu> PMID:32969477

Further genes annotated to more specific terms (2):
- Bckdhb (branched chain ketoacid dehydrogenase E1, beta polypeptide)
- Slc38a3 (solute carrier family 38, member 3)

Identifier: MP:0030747
Parent terms: is a increased amino acid level; is a abnormal leucine level
Child terms with annotated genes: increased circulating leucine level (2)
